delta7-sterol 5(6)-desaturase activity
Gallus gallus, Gene Ontology annotations

Catalysis of the reaction: a Delta(7)-sterol + 2 Fe(II)-[cytochrome b5] + O2 + 2 H+ = a Delta(5),Delta(7)-sterol + 2 Fe(III)-[cytochrome b5] + 2 H2O.

Identifier: GO:0050046
Synonyms: lathosterol oxidase activity
Parent terms: is a sterol desaturase activity
Aspect: molecular function
Evidence codes: IBA biological aspect of ancestor; IEA electronic annotation

Genes annotated directly (1):
- SC5D (sterol-C5-desaturase): enables, IBA; IEA
